Cone-Rod Dystrophy and Hearing Loss
Homo sapiens, Rat Genome Database disease ontology annotations

Identifier: DOID:9000732
Synonyms: CRDHL
Parent terms: is a cone-rod dystrophy; is a Hearing Loss
Child terms with annotated genes: Cone-Rod Dystrophy and Hearing Loss 1 (1); Cone-Rod Dystrophy and Hearing Loss 2 (1)
Evidence codes: IAGP association of genotype and phenotype

Genes annotated directly (1):
- CEP78 (centrosomal protein 78): IAGP from ClinVar PMID:25741868

Further genes annotated to more specific terms (1):
CEP250
